Disease: Fontaine progeroid syndrome
Species: Mus musculus
Database: Alliance of Genome Resources disease annotations
Description: A progeroid syndrome that is characterized by poor growth, abnormal skeletal features, and distinctive craniofacial features with sagging, thin skin, and decreased subcutaneous fat suggesting an aged appearance that is most pronounced in infancy and improves with time and that has material basis in heterozygous mutation in the SLC25A24 gene on chromosome 1p36.
Identifier: DOID:0051067
Synonyms: Congenital Progeroid Syndrome, Petty Type; CRANIOFACIAL DYSOSTOSIS, HYPERTRICHOSIS, HYPOPLASIA OF LABIA MAJORA, DENTAL AND EYE ANOMALIES, PATENT DUCTUS ARTERIOSUS, AND NORMAL INTELLIGENCE; Craniofacial dysostosis, patent ductus arteriosus, hypertrichosis, hypoplasia of labia majora, dental and eye anomalies; Fontaine Progeroid Syndrome; FPS; GCM syndrome
Parent terms: is a patent ductus arteriosus; is a progeria; is a hypertrichosis; is a Growth Disorders; is a Multiple Abnormalities; is a Craniofacial Abnormalities
Evidence codes: IEA electronic annotation

Associated genes (1):
- Slc25a24 (solute carrier family 25 (mitochondrial carrier, phosphate carrier), member 24): implicated via orthology, IEA based on SLC25A24 (Hsa)
